# larval dorsal VUM motor neuron of abdominal 1 neuromere

Organism: Drosophila melanogaster
Source: FlyBase phenotype annotations (phenotypic class, or the anatomical structure affected)

Larval dorsal VUM motor neuron with its soma in the abdominal 1 neuromere. It forms type II synapses to a muscle cell of abdominal 1 lateral longitudinal muscle 1 and a muscle cell of abdominal 1 dorsal oblique muscle 3 and a muscle cell of abdominal 1 dorsal oblique muscle 2 and a muscle cell of abdominal 1 dorsal oblique muscle 4 and a muscle cell of abdominal 1 dorsal acute muscle 3 and a muscle cell of abdominal 1 dorsal oblique muscle 1 and a muscle cell of abdominal 1 dorsal oblique muscle 5 and a muscle cell of abdominal 1 dorsal acute muscle 1 and a muscle cell of abdominal 1 dorsal transverse muscle 1 and a muscle cell of abdominal 1 dorsal acute muscle 2.

Genes whose perturbation gives this phenotype (3):
- sim (single-minded): sim<2> PMID:1997208
- sli (slit): sli<2> PMID:1997208
- oc (ocelliless): oc<9> PMID:1997208

Identifier: FBbt:00002240
Synonyms: A1 A1-7 MNISN-II; A1 dorsal VUM MN; abdominal 1 A1-7 MNISN-II; abdominal 1 dorsal VUM MN; abdominal 1 dorsal VUM motor neuron; abdominal 1 VUM1 neuron
Parent terms: is a larval abdominal 1 neuron; is a larval A1-7-innervating dorsal VUM motor neuron
